Organism: Rattus norvegicus
Source: Rat Genome Database, Mammalian Phenotype annotations

Genes whose perturbation gives this phenotype (4):
- F8 (coagulation factor VIII): PMID:31899798
- Lyst (lysosomal trafficking regulator): PMID:12638234
- Rab38 (RAB38, member RAS oncogene family): PMID:19897744
- Vwf (von Willebrand factor): PMID:31989086

Phenotype: increased bleeding time
greater than the normal duration of blood flow after skin puncture; indicative of platelet and capillary function
Identifier: MP:0005606
Parent terms: is a abnormal blood coagulation
Child terms with annotated genes: increased partial thromboplastin time (1)
